cystic kidney disease
Caenorhabditis elegans, Alliance of Genome Resources disease annotations

A kidney disease that is characterized by the formation of cysts (fluid-filled sacs) in and around the kidney.

Identifier: DOID:2975
Synonyms: cystic kidney; cystic kidney diseases; cystic kidneys; Cystic Renal Disease
Parent terms: is a kidney disease
Child terms with annotated genes: Senior-Loken syndrome (5); renal-hepatic-pancreatic dysplasia (1); polycystic kidney disease (78); Joubert syndrome 1 (1); Joubert Syndrome 2 (1); Joubert syndrome 4 (2); Joubert syndrome 7 (1); ventriculomegaly - cystic kidney disease (1); cystic renal dysplasia (1); nephronophthisis (16); Multicystic Dysplastic Kidney (3)
Evidence codes: IEA electronic annotation

Associated genes (12):
- vab-1 (Ephrin receptor 1): implicated via orthology, IEA based on Ephb4 (Mmu)
- pvf-1 (Platelet-derived growth factor (PDGF) family profile domain-containing protein): marker via orthology, IEA based on PDGFA (Hsa)
- mks-3 (Meckelin): implicated via orthology, IEA based on Tmem67 (Mmu)
- epi-1 (Laminin-like protein epi-1): implicated via orthology, IEA based on Lama5 (Mmu)
- bcc-1 (SAM domain-containing protein): implicated via orthology, IEA based on BicC (Dme), Bicc1 (Mmu)
- sax-3 (Protein sax-3): implicated via orthology, IEA based on Robo1 (Mmu)
- ift-139 (Tetratricopeptide repeat protein 21 homolog): implicated via orthology, IEA based on Ttc21b (Mmu)
- osm-1 (Intraflagellar transport protein osm-1): implicated via orthology, IEA based on ift172 (Dre)
- dyn-1 (Dynamin): implicated via orthology, IEA based on Dnm2 (Mmu)
- slt-1 (Slit homolog 1 protein): implicated via orthology, IEA based on Slit2 (Mmu)
- dbl-1 (Protein dbl-1): implicated via orthology, IEA based on BMP4 (Hsa)
- mks-5 (Protein fantom): implicated via orthology, IEA based on RPGRIP1L (Hsa)

Further genes annotated to more specific terms (89):
- aagr-3 (Glucosidase II subunit alpha)
- aagr-4 (Glycoside hydrolase family 31 N-terminal domain-containing protein)
- abts-4 (Anion exchange protein)
- acn-1 (Inactive angiotensin-converting enzyme-related protein)
- age-1 (Phosphatidylinositol 3-kinase age-1)
- akt-1 (Serine/threonine-protein kinase akt-1)
- akt-2 (Serine/threonine-protein kinase akt-2)
- algn-5 (Dolichyl-phosphate beta-glucosyltransferase;dolichyl-phosphate beta-glucosyltransferase)
- algn-9 (Alpha-1,2-mannosyltransferase algn-9)
- arl-3 (ADP-ribosylation factor-like protein 3)
- bec-1 (Beclin homolog)
- C06C3.3 (Doublecortin domain-containing protein)
- cdc-25.1 (M-phase inducer phosphatase cdc-25.1)
- cdc-25.3 (M-phase inducer phosphatase cdc-25.3)
- cdc-25.4 (M-phase inducer phosphatase)
- che-11 (WD_REPEATS_REGION domain-containing protein)
- cki-2 (Cyclin-dependent kinase inhibitor domain-containing protein)
- cpr-1 (Gut-specific cysteine proteinase)
- cpr-2 (Peptidase C1A papain C-terminal domain-containing protein)
- cpr-3 (Cathepsin B-like cysteine proteinase 3)
- cpr-4 (Cathepsin B-like cysteine proteinase 4)
- cpr-5 (Cathepsin B-like cysteine proteinase 5)
- cpr-6 (Cathepsin B-like cysteine proteinase 6)
- cpr-8 (Peptidase C1A papain C-terminal domain-containing protein)
- cpr-9 (Peptidase C1A papain C-terminal domain-containing protein)
- crb-1 (uncharacterized protein)
- cri-2 (Putative metalloproteinase inhibitor tag-225)
- cyp-29A3 (Cytochrome P450)
- dhs-5 (putative oxidoreductase dhs-5)
- dnj-20 (DnaJ homolog dnj-20)
- dyf-11 (TRAF3-interacting protein 1)
- dyf-2 (WD repeat-containing protein dyf-2)
- ensh-1 (Fibrinogen C-terminal domain-containing protein)
- F32H5.1 (Peptidase C1A papain C-terminal domain-containing protein)
- F56C11.3 (Sulfhydryl oxidase)
- fln-1 (Calponin-homology (CH) domain-containing protein;FiLamiN (actin binding protein) homolog)
- gsa-1 (Guanine nucleotide-binding protein G(s) subunit alpha)
- hda-6 (Histone deacetylase 6;UBP-type domain-containing protein;histone deacetylase)
- hif-1 (Hypoxia-inducible factor 1;PAS domain-containing protein)
- icpp-55 (Aminopeptidase P N-terminal domain-containing protein)
- inpp-1 (Inositol polyphosphate-related phosphatase domain-containing protein)
- K03B8.6 (uncharacterized protein)
- K07H8.2 (SLC41A/MgtE integral membrane domain-containing protein)
- klp-20 (Kinesin-like protein klp-20)
- klp-6 (Kinesin-like protein)
- let-363 (Target of rapamycin homolog)
- let-767 (Very-long-chain 3-oxooacyl-coA reductase let-767)
- lov-1 (Location of vulva defective 1)
- lrp-1 (Low-density lipoprotein receptor-related protein)
- mks-1 (MecKel-Gruber Syndrome (MKS) homolog)
- mks-2 (MecKel-Gruber Syndrome (MKS) homolog)
- mks-6 (C2 domain-containing protein)
- mksr-1 (B9 domain-containing protein 1)
- mlt-2 (ANK_REP_REGION domain-containing protein)
- mlt-4 (ANK_REP_REGION domain-containing protein)
- nekl-1 (non-specific serine/threonine protein kinase)
- nekl-2 (Serine/threonine-protein kinase nekl-2)
- nphp-1 (Nephrocystin-1-like protein)
- nphp-4 (uncharacterized protein)
- osm-5 (Intraflagellar transport protein 88 homolog)
- pat-2 (Integrin alpha pat-2)
- pkd-2 (Polycystin-2)
- R04A9.7 (Non-specific serine/threonine protein kinase)
- rsks-1 (Ribosomal protein S6 kinase beta)
- sex-1 (Steroid hormone receptor family member cnr14)
- sod-1 (Superoxide dismutase)
- sod-5 (Superoxide dismutase)
- sqv-6 (Xylosyltransferase sqv-6;protein xylosyltransferase)
- srp-2 (Serpin domain-containing protein)
- srp-6 (Serpin domain-containing protein)
- srp-7 (Serpin domain-containing protein)
- srp-8 (Serpin domain-containing protein)
- sta-1 (Signal transducer and activator of transcription 1)
- stam-1 (Signal transducing adapter molecule 1)
- stdh-1 (Putative steroid dehydrogenase 1)
- stdh-2 (Putative steroid dehydrogenase 2)
- stdh-3 (Putative steroid dehydrogenase 3)
- stdh-4 (Putative steroid dehydrogenase 4;Steroid dehydrogenase)
- T24D5.4 (non-specific serine/threonine protein kinase)
- tmem-107 (Transmembrane protein 107)
- tmem-218 (uncharacterized protein)
- tub-1 (Tubby protein homolog 1)
- unc-30 (Homeobox domain-containing protein;Homeobox protein unc-30)
- W07B8.4 (Peptidase C1A papain C-terminal domain-containing protein)
- wdr-62 (Cep57 centrosome microtubule-binding domain-containing protein;Protein kinase domain-containing protein;WD Repeat protein;WD_REPEATS_REGION domain-containing protein)
- wts-1 (Serine/threonine-protein kinase WARTS homolog)
- yap-1 (Yes-associated protein homolog 1)
- ZK563.2 (Sodium-dependent phosphate transport protein 2B)
- zmp-5 (Peptidase metallopeptidase domain-containing protein)
